Gene set: MYC 27129775 Chip-Seq CORNEA Mouse
Species: Mus musculus
Database: Enrichr library ChEA 2022
Study: PMID:27129775
Set type: target genes near binding peaks of a transcription factor in ChIP experiments
Resource: https://maayanlab.cloud/chea3/

Genes (1547):
Aatk, Abca12, Abcb9, Abcg5, Abi1, Abl2, Ablim3, Acacb, Acads, Acan, Accs, Ace, Acer1, Acin1, Acot1, Acoxl, Actn3, Actr10, Acvr1b, Adam10, Adam17, Adam2, Adam33, Adam9, Adamts12,
Adamts2, Adamts5, Adamts6, Adamtsl4, Adck1, Adcy5, Adcy6, Add3, Adh4, Adh7, Adipor1, Adm2, Adrb1, Aff4, Agap2, Agbl2, Agfg2, Agmat, Ahdc1, Ahsg, Aip, Ak1, Akap1, Akap7, Akap9,
Aldh18a1, Alg14, Alg9, Alms1, Alox12, Alpl, Alx1, Ambp, Amh, Ampd3, Anapc16, Angel2, Ankdd1b, Ankrd13d, Ankrd23, Ankrd27, Ankrd33b, Ankrd40, Ankrd52, Anxa11, Anxa3, Anxa5, Anxa6, Dao, Aoc2,
Ap1m2, Ap1s3, Ap2m1, Ap3s1, Apln, Apof, Apol6, Appl2, Aprt, Aqp5, Aqp9, Arf3, Arg1, Arglu1, Arhgap24, Arhgap25, Arhgap30, Arhgap31, Arhgef15, Arid3b, Arid5a, Arid5b, Arih2, Arl5a, Arrb2,
Arsa, Arvcf, Asap1, Asb1, Asb4, Ascl1, Ascl4, Asgr1, Asph, Asphd2, Aspscr1, Asrgl1, Ass1, Astn1, Atad1, Atad5, Tat, Atf3, Atoh7, Atoh8, Atp11b, Atp12a, Atp1a1, Atp1b1, Atp2b1,
Atp6v0c, Atp8a2, Rad54l, Atxn1, Atxn10, Auh, Aven, Avpr1a, Axin1, Axin2, B4galnt1, B4galnt2, B4galt4, Baat, Barhl1, Batf, Batf3, Bbx, Bcan, Bcl11b, Bcl2, Bcl2l14, Bcl6, Bcl9l, Bdnf,
Best3, Bicd2, Birc3, Birc5, Bivm, Blk, Blnk, Bmf, Bmp4, Bmpr2, Bnc2, Bola3, Brd4, Brms1, Bst1, Btbd9, Btg3, Btn1a1, C2, C3, Cabp7, Cacna1g, Cacna1i, Cacna2d4, Cacnb3,
Cacng1, Cacng2, Cadm2, Calb2, Camta1, Cap2, Capn13, Capn8, Capns1, Capza2, Cpb2, Card10, Card14, Carm1, Casp6, Casq1, Catsper3, Cbfa2t2, Cbr3, Cbs, Ccdc30, Ccdc68, Ccdc85c, Ccl2, Ccnd3,
Ccni, Ccno, Ccr8, Cd151, Cd177, Cd274, Cd276, Cd300lg, Cd38, Cd3e, Cd4, Cd44, Cd79a, Cd80, Cd93, Cdc25c, Cdc40, Cdc42ep4, Cdc42ep5, Cdc42se1, Cdcp2, Cdh13, Cdh20, Cdh3, Cdh5,
Cdh7, Cdk15, Cdk2, Cdk2ap1, Cdk5r1, Cdk5r2, Cdk5rap2, Cdk5rap3, Cdk8, Cdk9, Cdkn2c, Cdkn3, Cdo1, Cdrt4, Cdyl, Celf4, Celsr1, Cenpf, Cep164, Cep350, Cep72, Cfi, Cflar, Chad, Chchd10,
Chd3, Chd4, Chd5, Chka, Chpt1, Chrna2, Chrna4, Chst1, Chst5, Cib2, Cic, Ckb, Clcf1, Clcn2, Cldn3, Cldn4, Clstn1, Cmtm3, Cmtm7, Cmya5, Cnbp, Cnnm1, Cnnm4, Cnot6, Cnot6l,
Cnr2, Cntn2, Cog1, Col12a1, Col27a1, Col2a1, Col9a1, Col9a2, Col9a3, Coq10a, Coro2a, Cox6a2, Cox7a1, Cpm, Cpox, Cpsf4l, Cpt2, Crb1, Crebbp, Creg2, Creld1, Creld2, Crhbp, Crim1, Cripto,
Cryba2, Cryba4, Crygb, Csad, Csnk1d, Csrnp3, Ctdsp1, Gip, Ctnnb1, Cuedc1, Cul3, Cul9, Cuta, Cxcl14, Cxcl2, Cxcl3, Cxxc4, Cyba, Cyp20a1, Cyp26a1, Cyp26c1, Cyp4b1, Cyp8b1, Cyth3, Cyth4, D2hgdh,
Daam1, Dab1, Dact1, Dact2, Dapl1, Dbx2, Dcaf5, Dcbld1, Dchs1, Dclk1, Dct, Ddi2, Ddit4l, Ddn, Ddx11, Ddx17, Ddx3y, Ddx46, Ddx49, Dedd, Dennd1c, Dennd4a, Dennd4c, Dffa, Dgki,
Dhdh, Hrh2, Dimt1, Dio3, Dkk2, Dkk3, Dlg4, Dlgap3, Dlk1, Crp, Dmrt2, Dmrt3, Dmrtc1b, Dmwd, Dnaaf19, Dnajb2, Dnajb4, Dnajc14, Dnase1l3, Dnm3, Dnmbp, Dnmt3a, Dnmt3l, Dntt, Doc2b,
Dock1, Dpep2, Dph1, Dpm1, Dpp10, Dppa2, Dpysl5, Drc5, Dsc2, Dscaml1, Dtnb, Dtwd2, Dtx3l, Dtx4, Duoxa1, Dusp18, Dusp21, Dut, Dydc2, Dync1i1, Dynlrb2, Dyrk1a, Dyrk2, Dzip1, Eaf2,
Ebf1, Ecscr, Eddm3b, Edem3, Efcab9, Efemp2, Efhd1, Egfl6, Egr1, Ehf, Eif2b5, Eif3b, Eif4a3, Eif4enif1, Eif5b, Elf5, Elmod2, Eml5, Eml6, Emp2, Enc1, Eno2, Enpp5, Enpp7, Entpd5,
Ep300, Epas1, Hlf, Epc2, Epha5, Ephb4, Eps15, Eral1, Erbb2, Esr2, Esrp1, Erf, Etv6, Exo1, Exosc2, Exosc6, F12, F2r, Faah, Fabp12, Fam151a, Fam167b, Fam171a1, Fam171a2, Fam171b, Fam174b,
Fam20a, Fam50b, Fanca, Fancc, Fance, Fancl, Fap, Fas, Fastkd5, Fbp2, Fbxl16, Fbxl17, Fbxl6, Fbxo10, Fbxo15, Fbxo17, Fbxo27, Fbxw11, Fbxw8, Fcrlb, Fech, Fezf2, Fga, Fgd1, Fgf12,
Fgf18, Fgf8, Fgf9, Fgfr1, Fgfrl1, Fhl3, Ficd, Fkbp14, Flnc, Flot2, Flrt2, Fnbp4, Fndc7, Fnip1, Fos, Fosl2, Foxa3, Foxd1, Foxe1, Foxf2, Foxi1, Foxn2, Fpgs, Frem1, Frmd4b,
Frmd5, Fst, Fstl3, Fstl4, Fstl5, Ftcd, Ftsj1, Fxn, G0s2, Gabra3, Gabrb1, Gabrr2, Gabrr3, Gad1, Gal, Gal3st1, Galk1, Galr1, Gas6, Gcm2, Gcnt1, Gdf6, Gdf7, Gdi1, Gdpd4,
Gdpd5, Gfi1, Gfra3, Gga1, Ggnbp2, Gimap4, Git1, Gjb6, Gjd3, Gje1, Gkap1, Glb1l, Gli1, Gli3, Glis2, Glul, Gmeb1, Gmppa, Gna15, Gnao1, Gnaz, Gnb1l, Gnb3, Gnl1, Golt1a,
Gosr1, Got2, Gpatch1, Gpatch8, Gpbp1, Gpc1, Gpld1, Gpr162, Gpr20, Gpr39, Gpr4, Gpx6, Gpx7, Gpx8, Grb14, Grb7, Greb1, Grhl2, Grid2ip, Grik5, Grin2c, Grk6, Grm1, Grm4, Grm8, Grpel2,
Gsg1, Gsg1l, Gstt1, Gstt2, Gsx1, Gtf2a1l, Gtf2ird1, Guca2a, Gys1, H6pd, Hace1, Hacl2, Harbi1, Hat1, Hbs1l, Ppox, Hdac4, Hdgf, Hebp1, Heg1, Hepacam, Herc4, Hes1, Hes5, Hesx1,
Hhip, Hhipl1, Hint3, Hip1r, Hivep1, Hivep3, Hmga1, Hmga2, Hmgb4, Hmgcr, Hnrnpu, Cpd, Hopx, Hoxa1, Hoxb8, Hoxb9, Hoxc10, Hoxc11, Hoxc13, Hoxc4, Hoxc8, Hoxd12, Hpcal1, Hps3, Hrk,
Hs1bp3, Hs3st6, Hsd17b10, Hsf2bp, Hspa1l, Hspb1, Hsph1, Htra1, Hyal3, Dap, Icam2, Id1, Idh3b, Ifit1, Ifnar1, Ifrd1, Ift88, Igf1r, Igf2bp1, Igfbp2, Igfbp7, Igsf8, Ikbke, Il13, Il13ra1,
Il17d, Il19, Il9r, Inca1, Inha, Ino80, Iqcf6, Irgq, Irx1, Irx6, Isg15, Itih3, Itih4, Itm2c, Jag1, Jagn1, Jam2, Jph1, Jun, Kank3, Kat5, Katnal2, Kazald1, Kcmf1, Kcnb1,
Kcne1, Kcng3, Elk3, Kcnip2, Kcnj4, Kcnj6, Kcnk9, Kcnq5, Kcnrg, Kctd1, Kctd10, Kctd12, Kctd15, Kctd17, Kctd20, Kdm6b, Kdsr, Kif23, Kif9, Kirrel2, Kiss1r, Kit, Klf17, Klf4, Klf7,
Klf9, Klhdc3, Klhl17, Klk11, Klk12, Krt18, Krt24, Krt26, Krt28, Krt34, Krt6b, Krt83, Krtap10-4, Krtdap, L1td1, L3mbtl3, Lama4, Lamp1, Larp4b, Lars2, Lasp1, Layn, Lbh, Lbx1, Lca5,
Lcorl, Ldb1, Leap2, Letmd1, Lfng, Lgals1, Lgals9, Lhx9, Lipg, Llgl1, Lmbr1l, Lonrf3, Loxl2, Loxl4, Lpcat3, Lpin1, Lpl, Lpp, Lrba, Lrrn4, Lrp1, Lrrc10, Lrrc10b, Lrrc66, Lrrfip1,
Lrrtm3, Lrrtm4, Lrwd1, Lsm12, Lsm14b, Ltbp3, Ltc4s, Ly6k, Ly96, Lyn, Lypd6, Lyrm2, Fez1, Lzts2, Maf, Mafk, Maged1, Magi2, Mal, Malt1, Maml2, Man1c1, Maoa, Map2k2, Map2k6,
Map3k9, Mapk10, Mapk14, Mapk15, Mapk1ip1l, Mapk4, Mapkbp1, Marcks, Mark4, Mars2, Mas1, Mat2b, Max, Mbd6, Lpcat4, Mcm3, Mcm6, Mcoln2, Mdfic, Mdh2, Mdm4, Mecom, Med13, Med15, Meis2,
Memo1, Mettl4, Mex3d, Mfap3, Mfap4, Mfng, Mfsd6l, Mgat5, Mgat5b, Midn, Mier2, Mier3, Mif, Miip, Mllt3, Mllt6, Mlx, Mmadhc, Mmp15, Mnd1, Mpv17l, Mpzl1, Mrc2, Mrpl15, Mrps23,
Mrps26, Mrs2, Ms4a10, Msc, Msi2, Msl1, Msrb2, Mta3, Mag, Mthfd1l, Mtm1, Mtmr11, Muc1, Mxi1, Mxra8, Mybpc2, Mybphl, Myh9, Myl7, Mylip, Mylk2, Myo19, Myo1g, Myo5a, Myod1,
Myom2, Myt1, Nab1, Nab2, Naglu, Nags, Naif1, Nampt, Napa, Napsa, Nbeal1, Nbr1, Ncdn, Ncf4, Nck2, Nckap5l, Nckipsd, Ncor2, Ndrg4, Ndufaf2, Ndufb2, Ndufs4, Nedd9, Nek3, Nek9,
Neurl1b, Neurl3, Neurog1, Neurog2, Nf2, Nfatc2ip, Nfkbiz, Nfx1, Nit1, Nkiras1, Nkpd1, Nkx2-5, Nlk, Nlrc3, Nme4, Nodal, Nog, Arc, Myc, Nol6, Nop10, Notch4, Npc2, Npepps, Nphp4, Nploc4,
Npr1, Npy1r, Nr0b1, Nr2f1, Nr3c1, Nr4a2, Nr5a2, Nr6a1, Nrbf2, Nrg1, Nrg2, Nrtn, Nsun7, Nt5dc2, Ntsr1, Nudt14, Nudt15, Nudt4, Nudt9, Nufip2, Nxph3, Nxph4, Nxt1, Oat, Obscn,
Ocel1, Ocm, Odf4, Ogg1, Ogt, Olig3, Onecut2, Onecut3, Oplah, Optc, Optn, Ormdl3, Os9, Osbpl3, Otud6b, Otx2, Oxt, Pa2g4, Padi3, Pafah1b2, Palm, Pank4, Papln, Papola, Pard3b,
Pard6b, Parp14, Parp6, Parvb, Patz1, Pax3, Pbk, Pbx1, Pbx2, Pcbp1, Pcbp2, Pcbp4, Pccb, Pcdh1, Pcdh15, Pcdh17, Pcdh19, Pcdh20, Pcgf5, Pcnt, Pcsk2, Pdcl2, Pde1a, Pde1b, Pde4b,
Pde6d, Pde7b, Pde8b, Pdgfa, Pdgfrb, Pdk1, Pdlim4, Pdpn, Pdzrn3, Pdzrn4, Peli2, Per1, Pfdn4, Pgap2, Pgap3, Phactr3, Phactr4, Phlda2, Phox2b, Phpt1, Pias2, Pigk, Pik3c2b, Pik3ip1, Pik3r3,
Pim1, Pip4k2a, Pip5k1a, Pip5k1b, Pip5kl1, Pitpnc1, Piwil1, Pja2, Pkdcc, Pkmyt1, Pkn3, Pknox1, Pla2g2a, Pla2g4a, Pla2g5, Plac8, Plat, Plaur, Plbd1, Plbd2, Plcb1, Plce1, Plcg2, Plcxd3, Plekhf2,
Plekhg1, Plekhg6, Plekhh3, Plk5, Pls1, Plxdc1, Plxnc1, Plxnd1, Pmpcb, Pmvk, Pnlip, Pnma2, Pnmt, Podnl1, Podxl2, Polg, Polr1b, Rbp4, Polr2j, Pomp, Pop4, Pou3f2, Pou3f3, Ppargc1b, Ppef2,
Ppfia1, Ppic, Ppm1h, Ppm1m, Ppp1r14b, Ppp1r16a, Ppp1r1b, Ppp2r2b, Ppp2r5d, Ppp3ca, Ppp4r4, Ppt2, Prdm16, Prdm6, Prg2, Prkag2, Rax, Prlr, Prmt8, Prnd, Proc, Proca1, Prpf39, Prpf8, Prph2,
Prr11, Prr18, Prr5l, Prrg4, Prrt1, Prrt2, Prx, Psip1, Psmd14, Psmd3, Ptbp2, Ptch1, Ptdss2, Ptgds, Ptges, Ptgr1, Ptgs1, Ptk2b, Ptpn14, Ptpn3, Ptpn5, Ptpn6, Ptprcap, Ptprt, Pum2,
Pvr, Pwwp2a, Pxk, Pygl, Pyy, Qpctl, Rab20, Rab32, Rab3ip, Rabac1, Rabep2, Rac3, Racgap1, Rad23b, Rai1, Ralb, Ralgps2, Ramp3, Ranbp9, Rap1b, Rap1gds1, Rap2a, Rap2c, Raph1, Rarb,
Rarres1, Rasef, Rasgef1b, Rasgrp3, Rasl11a, Rasl11b, Rassf3, Rassf5, Rassf8, Rbl2, Rbm12b1, Rbm24, Rbm43, Rbp1, Rbp3, Rbx1, Rcn3, Rdh10, Reep2, Rell1, Ret, Rffl, Rfx2, Rfx4, Rhbdd1,
Rhbdl3, Rhobtb1, Rhoh, Rhoq, Rimbp2, Rims4, Rin3, Rinl, Ripk4, Rnase11, Rnase13, Rnasek, Rnd3, Rnf103, Rnf122, Rnf123, Rnf145, Rnf152, Rnf187, Rnf208, Rnf24, Rnf32, Robo1, Ropn1l, Ros1,
Rpl10a, Rpl22l1, Rpl31, Rpl38, Rpl5, Rprd1a, Rps19bp1, Rps20, Rps23, Rragb, Rragc, Rragd, Rrm1, Rrp1, Rrp7a, Rsph9, Rspo3, Rtkn, Rtn1, Rtn4rl2, Rtp2, Rttn, Runx1t1, Rwdd2a, Sall1,
Sall3, Sap30l, Satb1, Scara3, Scarf2, Scgb3a1, Schip1, Scn10a, Scn3a, Scn4a, Scn4b, Scnn1b, Sco2, Scrt1, Scrt2, Scube2, Scube3, Scyl2, Sdc1, Sdk1, Secisbp2, Selp, Sema4b, Sema4c, Sema4d,
Senp1, Senp2, Senp5, Sepsecs, Sertad1, Set, Setd4, Aig1, Sf3b4, Sfi1, Sfmbt1, Sfxn1, Sfxn2, Sgk3, Sgms1, Sh2d5, Sh3bp1, Sh3bp5l, Sh3glb2, Sh3pxd2b, Sh3tc2, She, Shkbp1, Shmt2, Sipa1l2,
Six1, Six5, Slc10a5, Slc11a1, Slc17a9, Slc1a4, Slc1a5, Slc22a14, Slc22a16, Slc22a23, Slc22a5, Slc23a1, Slc25a22, Slc25a23, Slc25a39, Slc25a41, Slc26a11, Slc2a5, Slc2a8, Slc30a10, Slc30a5, Slc35a1, Slc35b3, Slc35f2, Slc38a8,
Slc39a1, Slc44a1, Slc45a3, Slc4a3, Slc4a7, Slc5a7, Slc6a12, Slc6a13, Slc6a4, Slc7a14, Slc7a9, Slc9a4, Slfnl1, Slit3, Slitrk2, Slitrk5, Smagp, Smarca2, Smarcc2, Smarcd1, Smarcd2, Smc3, Smg7, Smo, Smpd2,
Smtnl2, Snai1, Snap47, Sncaip, Sncg, Snrpa, Snx19, Snx32, Socs3, Socs7, Son, Sorcs3, Sos2, Sox2, Sp1, Sp110, Spag8, Spast, Spc24, Spdye4a, Sphkap, Spn, Srgap2, Srgap3, Srm,
Srp72, Srrd, Sstr1, St6gal1, St7l, Stac2, Stac3, Stard10, Stard3, Stat3, Stau2, Stip1, Styx, Suclg2, Susd3, Sv2a, Syde1, Synj2bp, Syt10, Szt2, Taar1, Tacc1, Taf15, Tagln2, Tal1,
Tal2, Taok1, Tap2, Tarbp1, Tbc1d10b, Tbc1d10c, Tbc1d2b, Tbca, Tcap, Tceal8, Tcf15, Tcf3, Tcf4, Tdg, Tead3, Tecpr1, Tek, Tesc, Tex261, Tfb1m, Tff3, Tgfb1, Tgfb2, Tgfbr2, Thap11,
Thoc3, Thrb, Thsd1, Ticam1, Tle4, Tle6, Tln2, Tlx1, Tlx2, Tm4sf20, Tmc2, Tmc5, Tmed8, Tmem109, Tmem125, Tmem135, Tmem151b, Tmem184a, Tmem185b, Tmem198, Tmem278, Tmem44, Tmem63c, Tmem65, Tmem8b,
Tmem9, Tmem98, Tmprss12, Tmsb15a, Tmsb4x, Tmx3, Tnfaip8, Tnfrsf13c, Tnfsfm13, Tnnc1, Tnni3, Tnnt3, Tnrc6a, Tnrc6c, Tob1, Tob2, Tom1l1, Tomm6, Top2b, Tpd52l1, Tpm1, Tppp2, Tpt1, Traf3, Traf3ip2,
Trak1, Trat1, Trdmt1, Trem1, Trib2, Trim11, Trim27, Trim28, Trim29, Trim32, Trim58, Trip12, Trmt11, Trmu, Trpm2, Trrap, Tsfm, Tslp, Tspan1, Tspan11, Ttc33, Ttc38, Ttll1, Ttll13, Ttll4,
Ttll8, Ttpal, Ttyh2, Twf1, Twist2, Uaca, Uap1, Ubac1, Ubash3b, Ube2f, Ugp2, Unc13a, Unc45b, Uncx, Upp1, Usp12, Usp16, Usp18, Usp32, Usp4, Usp9x, Utp23, Uts2, Vac14, Vamp3,
Vapa, Vasn, Vax1, Vcan, Vdr, Vgll2, Vps25, Vps26a, Vps37b, Vps37c, Vsig10, Vsig8, Vsx2, Vta1, Vwa2, Vwa5b1, Vwce, Wdfy2, Wdhd1, Wdr33, Wdr59, Wdr75, Wdr91, Wdtc1, Wfdc5,
Whrn, Wipi1, Wnt10a, Wnt6, Wnt7a, Wtip, Wwc2, Wwp2, Xbp1, Xpnpep1, Xrcc3, Xrra1, Ybx2, Yipf7, Ylpm1, Yy1, Zar1l, Zbp1, Zbtb1, Zbtb11, Zbtb2, Zbtb4, Zbtb7b, Zcchc18, Zdhhc20,
Zeb1, Zeb2, Zfand3, Zfhx4, Zfp36l1, Zfp37, Zfp91, Zfr, Zic1, Zic5, Zmat4, Zmym5, Zmynd8, Zp1, Zpbp, Zranb3, Zscan10, Zswim6
